cyanocobalamin reductase (cyanide-eliminating) (NADP+) activity
Rattus norvegicus, Gene Ontology annotations

Catalysis of the reaction: cob(I)alamin + hydrogen cyanide + NADP+ = cyanocob(III)alamin + H+ + NADPH.

Identifier: GO:0033787
Parent terms: is a oxidoreductase activity, acting on metal ions, NAD or NADP as acceptor
Aspect: molecular function
Evidence codes: IBA biological aspect of ancestor; IEA electronic annotation; ISO sequence orthology

Genes annotated directly (1):
- Mmachc (metabolism of cobalamin associated C): enables, IEA; IBA; ISO
